GO term: positive regulation of B cell proliferation
Species: Mus musculus
Database: Gene Ontology annotations
Description: Any process that activates or increases the rate or extent of B cell proliferation.
Identifier: GO:0030890
Synonyms: positive regulation of B lymphocyte proliferation; positive regulation of B-cell proliferation; positive regulation of B-lymphocyte proliferation; up regulation of B cell proliferation; up-regulation of B cell proliferation; upregulation of B cell proliferation
Parent terms: is a regulation of B cell proliferation; is a positive regulation of lymphocyte proliferation; is a positive regulation of B cell activation
Regulates: positively regulates B cell proliferation
Aspect: biological process
Evidence codes: IBA biological aspect of ancestor; IC inferred by curator; IDA direct assay; IEA electronic annotation; IGI genetic interaction; IMP mutant phenotype; ISO sequence orthology; ISS sequence or structural similarity; TAS traceable author statement

Genes annotated directly (43):
- Ada (adenosine deaminase): acts upstream of or within, IMP (positively regulates B cell proliferation) PMID:14607964
- Atad5 (ATPase family, AAA domain containing 5): acts upstream of or within, IMP PMID:25404367
- Bcl6 (B cell leukemia/lymphoma 6): acts upstream of or within, IMP (positively regulates B cell proliferation) PMID:9171827
- Bmi1 (Bmi1 proto-oncogene, polycomb ring finger): involved in, IMP PMID:15964995
- Btk (Bruton agammaglobulinemia tyrosine kinase): involved in, ISO; IEA
- Card11 (caspase recruitment domain family, member 11): acts upstream of or within, IMP (positively regulates B cell proliferation) PMID:12867038
- Cd320 (CD320 antigen): involved in, ISS; IEA; ISO
- Cd38 (CD38 antigen): acts upstream of or within, IDA (positively regulates B cell proliferation) PMID:8666928 | involved in, IBA; IEA; ISO
- Cd40 (CD40 antigen): acts upstream of or within, IDA (positively regulates B cell proliferation) PMID:10979977; IDA (positively regulates B cell proliferation) PMID:11894097; IDA (positively regulates B cell proliferation) PMID:14607964; IGI with Chrnb2 (positively regulates B cell proliferation) PMID:15963492; 2 more
- Cd40lg (CD40 ligand): involved in, ISO
- Cd81 (CD81 antigen): involved in, TAS PMID:14676841; IEA; ISO
- Cdkn1a (cyclin dependent kinase inhibitor 1A): acts upstream of or within, IGI with Casp3 PMID:12970760
- Chrnb2 (cholinergic receptor nicotinic beta 2 subunit): acts upstream of or within, IC (positively regulates B cell proliferation) PMID:11222635; IGI with Cd40 (positively regulates B cell proliferation) PMID:15963492
- Clcf1 (cardiotrophin-like cytokine factor 1): involved in, IDA PMID:12023368; IBA
- Gpr183 (G protein-coupled receptor 183): involved in, IDA PMID:21673108; IBA; IEA; ISO
- Ighd (immunoglobulin heavy constant delta): acts upstream of or within, IDA (positively regulates B cell proliferation) PMID:8666928
- Ighm (immunoglobulin heavy constant mu): acts upstream of or within, IDA PMID:10704460; IDA (positively regulates B cell proliferation) PMID:10979977; IDA (positively regulates B cell proliferation) PMID:14607964; IDA (positively regulates B cell proliferation) PMID:15240667; 3 more
- Il13 (interleukin 13): involved in, ISO
- Il2 (interleukin 2): acts upstream of or within, ISO PMID:9184696
- Il21 (interleukin 21): acts upstream of or within, ISO
- Il4 (interleukin 4): acts upstream of or within, IDA (positively regulates B cell proliferation) PMID:10979977; IDA (positively regulates B cell proliferation) PMID:14607964
- Il5 (interleukin 5): involved in, ISO; IEA
- Il7 (interleukin 7): acts upstream of or within, IDA PMID:12970760; IGI with Abl1 (occurs in bone marrow; positively regulates B cell proliferation) PMID:7671324
- Irs2 (insulin receptor substrate 2): involved in, IDA PMID:15572028
- Mef2c (myocyte enhancer factor 2C): involved in, IMP PMID:18955699
- Nckap1l (NCK associated protein 1 like): involved in, ISS; IEA; ISO
- Peli1 (pellino 1): acts upstream of or within, IMP PMID:19734906
- Prlr (prolactin receptor): involved in, ISO; IEA
- Ptprc (protein tyrosine phosphatase receptor type C): acts upstream of or within, IMP (positively regulates B cell proliferation) PMID:8566034; IMP (positively regulates B cell proliferation) PMID:8666928; IMP PMID:9015183; IMP (positively regulates B cell proliferation) PMID:9254656 | involved in, IEA; ISO
- Sash3 (SAM and SH3 domain containing 3): acts upstream of or within, IMP (positively regulates B cell proliferation) PMID:16227612 | involved in, IBA
- Slc39a10 (solute carrier family 39 (zinc transporter), member 10): acts upstream of or within, IMP PMID:25074919
- Tcf3 (transcription factor 3): involved in, ISO; ISS
- Tfrc (transferrin receptor): involved in, IDA PMID:26642240; IEA; ISO
- Ticam1 (TIR domain containing adaptor molecule 1): acts upstream of or within, IMP (positively regulates B cell proliferation) PMID:12855817
- Tirap (toll-interleukin 1 receptor (TIR) domain-containing adaptor protein): involved in, IMP PMID:12447442
- Tlr4 (toll-like receptor 4): acts upstream of or within, IMP (positively regulates B cell proliferation) PMID:10549626
- Tlr9 (toll-like receptor 9): involved in, ISS; IEA; ISO
- Tnfrsf13c (tumor necrosis factor receptor superfamily, member 13c): acts upstream of or within, IDA (positively regulates B cell proliferation) PMID:15240667 | involved in, IBA
- Tnfrsf4 (tumor necrosis factor receptor superfamily, member 4): involved in, IMP PMID:7749983
- Tnfsf13 (tumor necrosis factor (ligand) superfamily, member 13): involved in, IBA
- Tnfsf13b (tumor necrosis factor (ligand) superfamily, member 13b): acts upstream of or within, IDA (positively regulates B cell proliferation) PMID:15240667 | involved in, IBA; IEA; ISO
- Tnfsf4 (tumor necrosis factor (ligand) superfamily, member 4): involved in, IMP PMID:7749983
- Wnt3a (WNT family member 3A): acts upstream of or within, IDA (positively regulates B cell proliferation) PMID:10933391

Genes annotated directly: involved in, IEA; ISO (6):
Bcl2 Cd74 Ephb2 Mif Nfatc2 Vav3
